CLSPN
Homo sapiens, miEAA, NPInter mature

microRNAs (4):
hsa-miR-25-3p, hsa-miR-615-3p, hsa-miR-28-3p, hsa-miR-3129-5p
